# intermediate filament organization

Organism: Canis lupus familiaris
Source: Gene Ontology annotations
Aspect: biological process
Evidence codes: IBA biological aspect of ancestor; IEA electronic annotation; ISS sequence or structural similarity

Control of the spatial distribution of intermediate filaments; includes organizing filaments into meshworks, bundles, or other structures, as by cross-linking.

Genes annotated directly (4):
- DES (desmin): involved in, IBA; IEA; ISS
- KRT18 (keratin 18): involved in, ISS
- KRT9 (keratin 9): involved in, IBA; IEA; ISS
- TCHH (trichohyalin): involved in, IEA; IBA

Genes annotated directly: involved in, IEA (11):
- AGFG2 (ArfGAP with FG repeats 2)
- DSP (desmoplakin)
- KLHL24 (kelch like family member 24)
- KRT36 (keratin 36)
- KRT74 (keratin 74)
- KRT80 (keratin 80)
- KRT88 (keratin 88)
- NEFL (neurofilament light chain)
- NEFM (neurofilament medium chain)
- PLEC (plectin)
- VIM (vimentin)

Genes annotated directly: involved in, IBA; IEA (44):
- A0A8I3PND8
- AGFG1 (ArfGAP with FG repeats 1)
- BFSP2 (beaded filament structural protein 2)
- GFAP (glial fibrillary acidic protein)
- INA (internexin neuronal intermediate filament protein alpha)
- KRT1 (keratin 1)
- KRT10 (keratin 10)
- KRT12 (keratin 12)
- KRT127 (keratin 127)
- KRT14 (keratin 14)
- KRT2 (keratin 2)
- KRT20 (keratin 20)
- KRT23 (keratin 23)
- KRT24 (keratin 24)
- KRT25 (keratin 25)
- KRT26 (keratin 26)
- KRT27 (keratin 27)
- KRT28 (keratin 28)
- KRT3 (keratin 3)
- KRT31 (keratin 31)
- KRT32 (keratin 32)
- KRT33B (keratin 33B)
- KRT34 (keratin 34)
- KRT35 (keratin 35)
- KRT37 (keratin 37)
- KRT38 (keratin 38)
- KRT39 (keratin 39)
- KRT40 (keratin 40)
- KRT41 (keratin 41)
- KRT72 (keratin 72)
- KRT73 (keratin 73)
- KRT75 (keratin 75)
- KRT76 (keratin 76)
- KRT77 (keratin 77)
- KRT78 (keratin 78)
- KRT81 (keratin 81)
- KRT82 (keratin 82)
- KRT83 (keratin 83)
- KRT84 (keratin 84)
- KRT85 (keratin 85)
- KRT86 (keratin 86)
- LOC100683250 (keratin, type II cytoskeletal 3-like)
- LOC607206 (vimentin-like)
- PRPH (peripherin)

Further genes annotated to more specific terms (4):
BBLN, NEFH, PKP1, PKP2

Identifier: GO:0045109
Synonyms: intermediate filament organisation
Parent terms: is a intermediate filament cytoskeleton organization; is a supramolecular fiber organization
Child terms with annotated genes: intermediate filament bundle assembly (6)
